# kinesin I complex

Organism: Nakaseomyces glabratus CBS 138
Source: Gene Ontology annotations
Aspect: cellular component
Evidence codes: IEA electronic annotation

A complex of two kinesin heavy chains and two kinesin light chains.

Genes annotated directly (1):
- CAGL0I07029g: part of, IEA

Identifier: GO:0016938
Parent terms: is a kinesin complex
